Organism: Arabidopsis thaliana
Source: Gene Ontology annotations
Aspect: biological process
Evidence codes: IMP mutant phenotype

Genes annotated directly (2):
- ABCG30 (pleiotropic drug resistance 2): acts upstream of or within, IMP PMID:19854857
- SWEET17 (Nodulin MtN3 family protein): acts upstream of or within, IMP PMID:24381066

GO term: carbohydrate export
The directed movement of carbohydrates out of a cell or organelle.
Identifier: GO:0033231
Parent terms: is a carbohydrate transport
